Organism: Drosophila melanogaster
Source: FlyBase phenotype annotations (phenotypic class, or the anatomical structure affected)

Genes whose perturbation gives this phenotype (11):
- trus (toys are us): trus<1> (larval stage) PMID:40577382
- Mtpbeta (Mitochondrial trifunctional protein beta subunit): Mtpβ<KO> (larval stage) PMID:32530419
- Ocrl (Oculocerebrorenal syndrome of Lowe): Ocrl<Δ3> (third instar larval stage) PMID:29028801
- Tl (Toll): Tl<10b> (absent, larval stage) PMID:38035083
- Vps25 (Vacuolar protein sorting 25): Vps25<A3> (larval stage, somatic clone - tissue specific) PMID:38828842
- RpS21 (Ribosomal protein S21): RpS21<k16814> PMID:10022917
- whd (withered): whd<1> (larval stage) PMID:32530419
- asrij (asrij): asrij<9> (third instar larval stage) PMID:34295888
- sta (stubarista): sta<2> PMID:10022917
- Mtpalpha (Mitochondrial trifunctional protein alpha subunit): Mtpα<KO> (larval stage) PMID:32530419
- mxc (multi sex combs): mxc<1> PMID:37281385

Further genes annotated to more specific terms (1):
- C1GalTA (Core 1 Galactosyltransferase A)

Phenotype: primary lobe of embryonic/larval lymph gland
Anterior-most and largest of the 3-6 lobe pairs of the third instar embryonic/larval lymph gland. These lobes are bulbous. Three distinct zones are identified: the medullary zone in the center, the cortical zone in the periphery and the posterior signaling center. At the late third instar the posterior signaling center functions as a stem-cell niche, the medullary zone contains quiescent prohemocytes, and the cortical zone the proliferating hemocytes (plasmatocytes) and procrystal and crystal cells.
Identifier: FBbt:00001669
Synonyms: anterior lymph gland pair; primary lymph gland lobe
Parent terms: is a embryonic/larval lymph gland
Child terms with annotated genes: posterior signaling center of lymph gland primary lobe (1); cortical zone of lymph gland primary lobe (1); medullary zone of lymph gland primary lobe (1)
